# Ig-like cell adhesion molecule family

Organism: Homo sapiens
Source: HGNC gene groups

Immunoglobulin superfamily CAMs ( IgSF CAMs ) are a class of cell adhesion molecules.   They are either homophilic or heterophilic and bind integrins or different IgSF CAMs. References: PMID:17600523, PMID:26909348.

Members (62):
- MCAM (melanoma cell adhesion molecule)
- IGSF5 (immunoglobulin superfamily member 5)
- SLAMF1 (signaling lymphocytic activation molecule family member 1)
- PECAM1 (platelet and endothelial cell adhesion molecule 1)
- NCAM1 (neural cell adhesion molecule 1)
- LRRC4B (leucine rich repeat containing 4B)
- NCAM2 (neural cell adhesion molecule 2)
- ROBO2 (roundabout guidance receptor 2)
- UNC5B (unc-5 netrin receptor B)
- LRRC4 (leucine rich repeat containing 4)
- LILRB2 (leukocyte immunoglobulin like receptor B2)
- F11R (F11 receptor)
- LRFN1 (leucine rich repeat and fibronectin type III domain containing 1)
- SIRPG (signal regulatory protein gamma)
- NEO1 (neogenin 1)
- SIRPA (signal regulatory protein alpha)
- DSCAML1 (DS cell adhesion molecule like 1)
- LRFN5 (leucine rich repeat and fibronectin type III domain containing 5)
- SIGLECL1 (SIGLEC family like 1)
- CD84 (CD84 molecule)
- ICAM3 (intercellular adhesion molecule 3)
- ICAM5 (intercellular adhesion molecule 5)
- ALCAM (activated leukocyte cell adhesion molecule)
- LRFN2 (leucine rich repeat and fibronectin type III domain containing 2)
- PTPRM (protein tyrosine phosphatase receptor type M)
- LRRC4C (leucine rich repeat containing 4C)
- CD2 (CD2 molecule)
- CD58 (CD58 molecule)
- CD28 (CD28 molecule)
- UNC5A (unc-5 netrin receptor A)
- JAM2 (junctional adhesion molecule 2)
- SDK1 (sidekick cell adhesion molecule 1)
- MPZL2 (myelin protein zero like 2)
- LRFN4 (leucine rich repeat and fibronectin type III domain containing 4)
- JAM3 (junctional adhesion molecule 3)
- ICAM2 (intercellular adhesion molecule 2)
- MPZ (myelin protein zero)
- SLAMF6 (SLAM family member 6)
- BOC (BOC cell adhesion associated, oncogene regulated)
- NRCAM (neuronal cell adhesion molecule)
- ICAM4 (intercellular adhesion molecule 4 (Landsteiner-Wiener blood group))
- MADCAM1 (mucosal vascular addressin cell adhesion molecule 1)
- BCAM (basal cell adhesion molecule (Lutheran blood group))
- GP6 (glycoprotein VI platelet)
- VCAM1 (vascular cell adhesion molecule 1)
- ICAM1 (intercellular adhesion molecule 1)
- ROBO1 (roundabout guidance receptor 1)
- FGFRL1 (fibroblast growth factor receptor like 1)
- JAML (junction adhesion molecule like)
- NFASC (neurofascin)
- IZUMO1 (izumo sperm-oocyte fusion 1)
- UNC5D (unc-5 netrin receptor D)
- LRFN3 (leucine rich repeat and fibronectin type III domain containing 3)
- CHL1 (cell adhesion molecule L1 like)
- CD244 (CD244 molecule)
- CD96 (CD96 molecule)
- HEPACAM (hepatic and glial cell adhesion molecule)
- CD47 (CD47 molecule)
- L1CAM (L1 cell adhesion molecule)
- IZUMO1R (IZUMO1 receptor, JUNO)
- DSCAM (DS cell adhesion molecule)
- THY1 (Thy-1 cell surface antigen)

Further genes annotated to more specific terms (57):
CADM1, CADM2, CADM3, CADM4, CD22, CD33, CLMP, CNTN1, CNTN2, CNTN3, CNTN4, CNTN5, CNTN6, CRTAM, CXADR, ESAM, GPA33, IGLON5, IGSF11, LSAMP, MAG, NECTIN1, NECTIN2, NECTIN3, NECTIN4,
NEGR1, NTM, OPCML, PVR, SIGLEC1, SIGLEC10, SIGLEC11, SIGLEC12, SIGLEC14, SIGLEC15, SIGLEC16, SIGLEC17P, SIGLEC18P, SIGLEC20P, SIGLEC21P, SIGLEC22P, SIGLEC24P, SIGLEC25P, SIGLEC26P, SIGLEC27P, SIGLEC28P, SIGLEC29P, SIGLEC30P, SIGLEC31P, SIGLEC5,
SIGLEC6, SIGLEC7, SIGLEC8, SIGLEC9, VSIG1, VSIG2, VSIG8

Identifier: HGNC group 1410
Child terms with annotated genes: Sialic acid binding Ig like lectins (SIGLEC) (29); IgLON cell adhesion molecules (IGLON) (5); IgCAM CXADR-related subfamily (8); Nectins and nectin-like molecules (10); Contactins (CNTN) (6)
